# supramammillary nucleus

Organism: Mus musculus
Source: Alliance of Genome Resources curated wild-type expression
Aspect: anatomical structure

Genes expressed here (7):
- Bsg (basigin): (TS28, RNA in situ) PMID:9572580
- Cntn5 (contactin 5): (TS28, immunohistochemistry) PMID:28346043; (TS28, RNA in situ) PMID:28346043
- Cygb (cytoglobin): (TS28, RNA in situ) PMID:16899760
- Efna5 (ephrin A5): (TS28, RNA in situ) PMID:10781950
- Epha5 (Eph receptor A5): (TS28, knock-in reporter) PMID:19326470
- Gzmk (granzyme K): (TS28, RNA in situ) PMID:10407175
- Usp8 (ubiquitin specific peptidase 8): (TS28, immunohistochemistry) PMID:20633544

Identifier: EMAPA:35842
Parent terms: is a brain nucleus; part of mammillary body
